Organism: Homo sapiens
Source: Enrichr library Rummagene signatures
Set type: gene sets mined from supplementary tables of open-access papers
Resource: https://rummagene.com/

Labelled up (1661):
AAAS, AADAT, AANAT, AARS1, AARSD1, ABCB6, ABCC10, ABCD1, ABCF3, ABHD11, ABTB2, ACAD9, ACADVL, ACAP3, ACAT2, ACBD7, ACCS, ACCSL, ACD, ACOT7, ACOT8, ACOT9, ACRV1, ACTL6A, ACTR1B,
ACTR5, ACYP1, ADAMTS20, ADAT2, ADAT3, ADCY3, ADM, ADM2, ADPRS, ADRA2C, ADRM1, ADSL, AFG3L2, AGAP3, AGBL5, AGO2, AGPAT2, AGTPBP1, AHRR, AHSA1, AIF1L, AIFM2, AIFM3, AIMP2, AKAP1,
AKAP8L, AKR1E2, AKT1, ALDOA, ALDOC, ALG3, ALKBH3, ALKBH6, ALS2CL, AMDHD2, AMER1, AMPD2, ANAPC2, ANAPC7, ANKLE1, ANKRD11, ANKRD13B, ANKRD13D, ANKRD23, ANKRD27, ANKRD37, ANKRD39, ANKRD54, ANKRD9, ANKS3,
ANKS6, ANKZF1, ANLN, ANP32B, ANP32E, AP3D1, APBA2, APLN, APOBEC3B, APOBEC3D, APOBEC3F, APOBEC3G, APOBEC3H, AQP12A, AQP12B, ARFGAP1, ARGLU1, ARHGAP10, ARHGAP11A, ARHGAP27, ARHGAP33, ARHGAP39, ARHGAP4, ARHGEF16, ARMC6,
ARPC5L, ARRDC1, ARVCF, ASB1, ASCL2, ASF1B, ASL, ASNS, ASPM, ASPNAT, ASPSCR1, ASS1, ATAD3A, ATAD3B, ATAD3C, ATF3, ATF4, ATG4B, ATG4D, ATG9A, ATG9B, ATOH7, ATP1B3, ATP6V0A4, ATP6V1C2,
ATXN2L, AUP1, AURKA, AURKAIP1, AURKB, AVEN, AXIN1, B3GAT3, B3GNT3, B3GNT7, B4GALNT1, B4GALNT4, B4GALT4, BAIAP2L2, BANP, BCL11A, BCL2L12, BCS1L, BDH1, BID, BIRC5, BLM, BNIP3, BORA, BRD4,
BRD8, BRD9, BRF2, BTG3, BTN2A1, BTN2A2, BTN2A3P, BUB1, BUB1B, BYSL, C1QL4, C1QTNF12, CABLES2, CABP7, CACNA1B, CACNB1, CACTIN, CACYBP, CAD, CALCA, CAMKV, CAPN10, CAPN15, CAPN3, CARM1,
CARS1, CASP9, CBS, CBY2, CC2D1A, CC2D1B, CCDC112, CCDC124, CCDC137, CCDC14, CCDC150, CCDC154, CCDC59, CCDC77, CCDC9, CCDC93, CCNA2, CCNB1, CCNB1IP1, CCNB2, CCNE1, CCNE2, CCNF, CCNL1, CCNL2,
CCNY, CCT2, CCT5, CCT6A, CCT8, CDAN1, CDC20, CDC25A, CDC25B, CDC25C, CDC34, CDC37, CDC45, CDC6, CDC7, CDCA2, CDCA3, CDCA4, CDCA5, CDCA7, CDCA7L, CDCA8, CDH22, CDH24, CDK1,
CDK10, CDK11A, CDK11B, CDK16, CDK2, CDK3, CDK5RAP1, CDK5RAP3, CDKN2A, CDKN2D, CDKN3, CDT1, CDX1, CELF4, CENPA, CENPE, CENPF, CENPI, CENPK, CENPM, CENPN, CENPO, CENPT, CENPU, CENPV,
CENPW, CEP152, CEP164, CEP250, CEP55, CEP72, CHAC1, CHAF1A, CHAF1B, CHCHD3, CHCHD6, CHD7, CHEK1, CHEK2, CHERP, CHFR, CHKA, CHMP1A, CHORDC1, CHRM1, CHRM3, CHRNA10, CHRNA5, CHTF18, CIAO2B,
CIAPIN1, CIB2, CIP2A, CIT, CKAP2, CKAP2L, CKAP5, CKB, CKMT1A, CKMT1B, CKS1B, CKS2, CLCN2, CLCN6, CLCN7, CLDN23, CLDN3, CLDN9, CLEC18A, CLEC18B, CLEC18C, CLEC2L, CLK3, CLN6, CLSPN,
CNOT3, CNTROB, COCH, COG4, COL23A1, COL28A1, COL2A1, COL7A1, COL9A3, COPS7B, COQ3, COQ9, COX19, COX7B2, COXFA4L2, CPAP, CPNE6, CPOX, CREBZF, CRLF1, CROCC, CRTC2, CRYBB2, CRYBB3, CSNK1E,
CSNK1G2, CTNNBIP1, CTSL, CTSV, CTTN, CTU1, CTU2, CUZD1, CXXC1, CYB5R2, CYC1, CYP2F1, CYP2F2P, DARS1, DAZAP1, DBF4, DBN1, DBNDD1, DCAF15, DCAF4, DCAF4L1, DCAF4L2, DCLK3, DCUN1D2, DCUN1D4,
DDIT3, DDT, DDTL, DDX11, DDX11L8, DDX12P, DDX18, DDX19A, DDX27, DDX41, DDX49, DDX51, DDX55, DEDD, DEF8, DENND4B, DEPDC1, DEPDC1B, DEPDC7, DFFB, DGCR6, DGCR6L, DGCR8, DGKQ, DGKZ,
DHCR7, DHX33, DHX34, DHX38, DIAPH1, DIAPH3, DIDO1, DKC1, DLGAP3, DLGAP5, DLL3, DLX4, DMBX1, DMRT1, DMRT3, DMRTC2, DNA2, DNAH14, DNAH17, DNAH3, DNAJA3, DNAJA4, DNAJB11, DNAJC11, DNAJC2,
DNASE1, DND1, DNHD1, DNM2, DNMT1, DNMT3A, DNMT3B, DNPEP, DOCK6, DOHH, DONSON, DOT1L, DPF1, DPH2, DPM1, DPYSL5, DRC4, DROSHA, DSCC1, DSN1, DTD1, DTNA, DUS1L, DUS2, DUS3L,
DUSP9, DVL1, DVL1P1, DVL2, DVL3, DYNC2I2, DYNLT2, E2F1, E2F2, E2F4, E2F8, E4F1, EBP, ECE2, ECT2, EDC4, EFNA1, EFNA2, EFNA3, EFS, EIF1AD, EIF2S2, EIF3B, EIF3J, EIF4A1,
EIF4EBP1, ELAC2, ELF5, ELL3, EME1, EMILIN2, EMX2, ENGASE, ENO1, ENO3, ENTR1, EPCAM, EPN1, EPS8L2, ERAS, ERCC3, ERCC6L, ESF1, ESPL1, ESRRA, ESYT3, ETV3L, EWSR1, EXD1, EXO1,
EXOC3, EXOSC3, EXOSC5, EZH2, FA2H, FADS3, FADS6, FAHD2A, FAHD2B, FAM131C, FAM193B, FAM3A, FAM47E, FAM47E-STBD1, FAM50A, FANCA, FANCB, FANCC, FANCD2, FANCE, FANCG, FANCI, FASTK, FASTKD4, FBF1,
FBRSL1, FBXL12, FBXL19, FBXL8, FBXO43, FBXO46, FBXO5, FDPS, FEN1, FERD3L, FEZF1, FGF11, FGF8, FGFBP3, FGFR4, FHOD1, FIBCD1, FIGNL1, FKBP8, FMNL2, FN3KRP, FNBP4, FOXD1, FOXM1, FOXRED1,
FTSJ1, FTSJ3, FXR2, FZD9, GABRE, GABRR2, GAL, GALK1, GALM, GALNS, GALR3, GALT, GAPDH, GATAD2A, GCAT, GCN1, GDI1, GDPD5, GET4, GGA3, GGH, GINS1, GINS2, GINS3, GINS4,
GIT1, GJD4, GLB1L2, GLRX5, GNB1L, GNGT1, GNL2, GNL3, GNRH1, GOLGA2, GPC2, GPI, GPKOW, GPR156, GPR158, GPR19, GPR3, GPS1, GPS2, GPSM2, GPT2, GRB7, GRIN1, GRIN3B, GRIPAP1,
GRK2, GRK6, GTF3C5, GTPBP2, GTPBP3, GTPBP4, GTPBP6, GTSE1, GUCA1A, GUCA1ANB-GUCA1A, H2AX, H2AZ1, H2BW1, HAPLN3, HARS2, HASPIN, HAUS5, HAUS7, HAUS8, HDAC10, HDAC6, HDGF, HDGFL2, HES6, HES7,
HGS, HIF3A, HINFP, HJURP, HK2, HKDC1, HMBS, HMG20B, HMGA1, HMGB1, HMGB2, HMGCS1, HMMR, HMX2, HNRNPA3, HNRNPH1, HNRNPH3, HNRNPM, HOOK2, HORMAD1, HOXA10, HOXA11, HOXA2, HOXA3, HOXA4,
HOXA5, HOXA6, HOXA7, HOXA9, HOXC12, HPCAL1, HPDL, HPS1, HR, HRAS, HRH3, HROB, HSD17B3, HSF4, HSP90AA1, HSP90AA4P, HSPD1, HSPH1, HTATIP2, HTATSF1, HTR2C, ICAM5, IDH2, IDH3B, IDH3G,
IFI27, IFI27L1, IFI27L2, IFRD1, IFRD2, IGF2BP2, IGF2BP3, IGF2R, IGFBPL1, IGHMBP2, IGSF11, IL17D, ILF2, ILF3, ILKAP, IMP4, IMPA2, IMPDH1, INA, INCENP, INF2, ING1, ING5, INPP5E, INPPL1,
INTS1, IPO13, IQCB1, IQGAP3, IRAK1, IRF3, ISY1, ISY1-RAB43, ITM2C, ITPA, IVNS1ABP, JAG2, JMJD6, JPT1, JRKL, JUN, JUND, KATNA1, KATNB1, KCNG1, KCNG3, KCNJ14, KCNK1, KCNK5, KCNK9,
KCNQ4, KCNT1, KCTD5, KDM3A, KDM5C, KHDC4, KIF11, KIF14, KIF15, KIF18A, KIF18B, KIF19, KIF20A, KIF20B, KIF22, KIF23, KIF2C, KIF4A, KIF4B, KIFC2, KLC3, KLC4, KLF6, KLHDC4, KLHL17,
KLK14, KLRG2, KMT2B, KMT5A, KMT5C, KNL1, KNTC1, KREMEN2, KRT80, KRTAP5-4, L1CAM, LAMA5, LAPTM4B, LARP1B, LARP7, LBR, LCAT, LDHB, LEMD2, LENG8, LIG1, LIN7B, LMF2, LMNB1, LMNB2,
LONP1, LPAR2, LPIN1, LPIN3, LPO, LRCH4, LRFN4, LRP8, LRRC45, LRRC59, LSM14B, LSM4, LSS, LTB4R, LTK, LTV1, LUC7L3, LYAR, LYG1, LZTR1, MACROD1, MAD2L1, MAF1, MAFF, MAFG,
MAFK, MAGEB6, MAGEB6B, MAN2A2, MAN2C1, MAP2K1, MAP4K2, MAPK12, MAPK7, MAPK8IP3, MAPKAPK5, MARCO, MARK2, MAST1, MAST2, MATN4, MBD6, MC1R, MCM10, MCM2, MCM3, MCM4, MCM5, MCM6, MCM7,
MCM8, MCOLN3, MDN1, MED30, MED8, MELK, MEN1, METTL3, MGAT4B, MIB2, MIER2, MIIP, MINK1, MIS18A, MITD1, MKI67, MKRN3, MLX, MLXIP, MLXIPL, MMP15, MND1, MNS1, MNX1, MOB2,
MORC2, MPP3, MPRIP, MPST, MRGBP, MRI1, MRPL12, MRPL2, MRPL38, MRPL4, MRPS18A, MRPS2, MRPS25, MRPS26, MRPS5, MRTO4, MSANTD3-TMEFF1, MSI1, MST1, MST1L, MSTO1, MTBP, MTCH1, MTFR1, MTHFD2,
MTHFSD, MTIF2, MTOR, MUC15, MUC3A, MUC3B, MUS81, MUTYH, MVD, MVK, MXD3, MXI1, MYADML2, MYBBP1A, MYBL2, MYH3, MYH4, MYH7B, MYLK4, MYO10, MYO18A, MYO9B, MYPOP, MYT1L, NAA10,
NAA40, NADK, NADSYN1, NAE1, NAIF1, NARF, NASP, NAT9, NBEAL2, NCAPD2, NCAPD3, NCAPG, NCAPG2, NCAPH, NCAPH2, NCK2, NCKIPSD, NDC80, NDEL1, NDOR1, NDRG1, NDRG4, NDUFV1, NEIL3, NEK2,
NEK3, NEK8, NELFB, NETO2, NEURL4, NFATC2IP, NFIL3, NFKBIB, NGDN, NHLH1, NHLRC1, NINL, NKAP, NKX1-2, NMT1, NMU, NOC2L, NOL3, NOP16, NOP2, NOP58, NOTUM, NPHP4, NPLOC4, NPM2,
NPW, NR1I2, NR2C2AP, NR6A1, NRTN, NSUN2, NSUN5, NSUN5P2, NT5C, NT5DC2, NT5M, NTN5, NTSR1, NUBP2, NUCLEOLIN, NUDCD2, NUDT1, NUDT8, NUF2, NUFIP1, NUP107, NUP85, NUP93, NUSAP1, NXPH4,
OBSCN, ODC1, ODF2, OFD1, OIP5, OPLAH, OPRK1, OR2B6, OR4M1, OR4M2, OR4M2B, OR5D18, OR5L1, OR5L2, OR6C70, OR8A1, ORC1, ORC6, OSBP2, OSBPL2, OSGEP, OTOG, OTOP2, OTUD3, OTX1,
PA2G4, PABPC1L, PABPN1, PADI2, PAK1IP1, PAN2, PANK1, PANX2, PAQR4, PAQR6, PARD3, PARP2, PARP6, PAXX, PBK, PBX4, PC, PCBP4, PCDH8, PCDHB10, PCDHB11, PCDHB12, PCDHB13, PCDHB14, PCDHB6,
PCDHB8, PCDHB9, PCDHGA1, PCGF3, PCK2, PCNA, PCNT, PCSK9, PCYT2, PDCD11, PDF, PDHA1, PDHX, PDIA6, PDK1, PDSS1, PDXP, PELP1, PEMT, PES1, PEX16, PFAS, PFDN2, PFKFB4, PFKL,
PFKP, PFN2, PGAP6, PGBD5, PGK1, PGP, PGS1, PHB1, PHF19, PHF7, PHGDH, PHKA2, PHKG2, PIAS4, PICK1, PIF1, PIGA, PIGL, PIGZ, PIP4P1, PIR, PITPNM1, PITRM1, PKMYT1, PKN3,
PLCB3, PLCH1, PLCXD1, PLEKHF1, PLEKHG4, PLIN2, PLK1, PLK4, PLOD1, PLOD3, PLXNA1, PLXNA3, PLXNB1, PMFBP1, PNCK, PNMA3, PNN, PNP, POC1A, POFUT2, POLA1, POLD1, POLD2, POLE, POLE2,
POLG, POLQ, POLR1C, POLR1G, POLR2C, POLR2H, POLR3D, POLRMT, POMC, POMT1, POMT2, POP5, POP7, POR, POU6F2, PPFIA3, PPFIA4, PPIF, PPM1G, PPOX, PPP1R12C, PPP1R14B, PPP1R14C, PPP1R16A, PPP1R3E,
PPP1R3G, PPP2R3B, PPRC1, PQBP1, PRC1, PREB, PRELID3A, PRICKLE3, PRKAB2, PRKAG3, PRKDC, PRKG2, PRMT1, PRODH, PROM1, PRPF3, PRPF38A, PRPF40B, PRPSAP1, PRPSAP2, PRR11, PRR5, PRSS53, PSAT1, PSMA7,
PSMB5, PSMB7, PSMC1, PSMC3, PSMC3IP, PSMD2, PSMD3, PSMD4, PSMD7, PSME3IP1, PSME4, PSMG1, PSRC1, PTGES2, PTGES3L-AARSD1, PTH2R, PTPDC1, PTPRZ1, PTTG1, PTTG2, PTTG3P, PUS1, PUSL1, PVR, PYCR1,
QRFP, QRICH2, RAB15, RAB24, RAB3IP, RAB40A, RAB40AL, RAB40B, RAB40C, RAB6B, RAC3, RACGAP1, RAD23A, RAD51, RAD51AP1, RAD51AP2, RAD54L, RAD9A, RAE1, RALY, RANBP1, RANBP3, RANGAP1, RAP1GAP2, RASGEF1A,
RASGEF1C, RASSF7, RBBP6, RBCK1, RBM17, RBM28, RBM38, RBM39, RBM42, RBMX2, RCC1, RCC2, RCCD1, RCE1, RCOR2, RECQL4, RECQL5, REEP4, RELL2, RELT, RFC3, RFC4, RFC5, RGMA, RGR,
RGS9BP, RHBDD3, RHBDF1, RHEBL1, RHOT2, RHPN1, RIBC2, RIMKLA, RIOK1, RIPK4, RIPPLY2, RMI2, RNASEH2A, RNF126, RNF166, RNF182, RNF44, RNPS1, ROBO3, ROPN1, ROPN1B, RP1L1, RP9, RPA1, RPIA,
RPP25, RPRM, RPS6KB2, RPS6KL1, RPUSD1, RPUSD2, RPUSD3, RRBP1, RRM2, RRP1, RRP9, RSKR, RSPO4, RTEL1, RTKN, RTL8A, RTL8B, RTL8C, RTN4R, RUMY1, RUMY2, RUMY3, RUMY4, RUSC1, RUSF1,
RUVBL2, SAAL1, SAC3D1, SACK1D, SACK1G, SAE1, SAFB, SAFB2, SARS2, SART1, SASS6, SBF1, SCAP, SCARB1, SCD, SCML2, SCRIB, SCYL1, SDR39U1, SEC13, SEC61A2, SEMA4C, SEMA4G, SENP3, SEPHS1,
SEPTIN3, SERPINH1, SERTAD4, SETD5, SETD6, SETDB1, SF3A2, SF3B2, SF3B3, SFPQ, SFXN4, SGO1, SGO2, SGSM3, SGTA, SH2B1, SH3BP2, SHC4, SHCBP1, SHISA8, SHKBP1, SHMT2, SIAH1, SIGMAR1, SIM2,
SIRAL2, SIRT5, SIRT6, SIRT7, SIX3, SKA1, SKA3, SKP2, SLC15A1, SLC16A13, SLC16A8, SLC17A9, SLC1A5, SLC23A3, SLC25A1, SLC25A13, SLC25A19, SLC25A27, SLC25A33, SLC25A37, SLC25A39, SLC25A4, SLC25A43, SLC27A6, SLC29A2,
SLC2A1, SLC35A2, SLC35H1, SLC37A4, SLC39A13, SLC39A5, SLC3A2, SLC41A3, SLC4A11, SLC4A2, SLC4A3, SLC5A12, SLC5A6, SLC6A11, SLC6A15, SLC6A2, SLC6A8, SLC75A1, SLC7A1, SLC7A5, SLC7A6OS, SLCO1A2, SLCO4A1, SLFN11, SLFN13,
SLTM, SLU7, SMAP1, SMARCA4, SMC1B, SMC2, SMC4, SMG5, SMNDC1, SMOX, SMPD4, SMS, SMTN, SNAPC4, SNRNP70, SNRPA, SNRPA1, SNRPB, SNTB1, SOHLH1, SOX10, SP140, SP140L, SP8, SPAG5,
SPC24, SPINDOC, SPIRE2, SPNS1, SPSB3, SPTBN2, SQLE, SRD5A1, SREBF2, SRP54, SRRT, SS18L1, SSRP1, STARD3, STIL, STIP1, STK11, STK11IP, STK25, STK31, STK32C, STMN1, STOML2, STPG4, STRN4,
STX16, STX1A, STXBP1, SULT4A1, SUN1, SUPT5H, SUPT7L, SUPV3L1, SUV39H1, TACC3, TAF11, TAF1C, TAF4, TAF4B, TAF5, TAF6L, TALDO1, TARBP1, TARBP2, TARS1, TBC1D7, TBC1D9B, TBP, TBX19, TCERG1,
TCF15, TCF25, TCF3, TCF7L2, TCOF1, TCP1, TDG, TDRD12, TEAD3, TEAD4, TEC, TEDC1, TEDC2, TELO2, TENT4A, TERT, TESK1, TFAP4, TFDP1, TFDP3, THOC3, THOC6, THOP1, TIAL1, TICRR,
TIMELESS, TIMM44, TIMM50, TJAP1, TK1, TKT, TLX3, TM6SF2, TMCC2, TMCO6, TMEFF1, TMEM11, TMEM132A, TMEM161A, TMEM186, TMEM198, TMEM201, TMEM65, TMEM86B, TMEM89, TMEM97, TMPRSS5, TMPRSS9, TMUB2, TNFRSF25,
TNIP2, TNK2, TNPO2, TOMM40, TOP1MT, TOP2A, TOP3B, TOPBP1, TP53I13, TPCN2, TPD52L2, TPI1, TPRA1, TPTEP2-CSNK1E, TPX2, TRAF2, TRAF4, TRAIP, TRAP1, TRAPPC14, TREX2, TRIB3, TRIM11, TRIM28, TRIM43,
TRIM43B, TRIM49, TRIM49B, TRIM49C, TRIM49D1, TRIM49D2, TRIM51, TRIM51G, TRIM64, TRIM64B, TRIM64C, TRIM65, TRIM77, TRIP13, TRIT1, TRMT1, TRMT11, TRMT2A, TRMT6, TRMT61A, TRMU, TROAP, TRPM2, TRPV3, TSEN34,
TSEN54, TSFM, TSKS, TSPYL5, TSSK3, TTC32, TTF1, TTF2, TTK, TTLL2, TTLL4, TUBA1C, TUBGCP6, TUT1, TUT4, TYK2, TYMS, U2AF1, UAP1L1, UBAP2, UBE2C, UBE2E3, UBE2M, UBE2Q1, UBE2S,
UBE2T, UCHL5, UCKL1, UGT8, UIMC1, ULBP1, ULBP2, ULBP3, ULK1, UMODL1, UNG, UNKL, UPF2, UPF3A, UPF3B, USP36, USP43, UTP6, VAC14, VAX2, VEGFA, VPS33B, VPS4A, VRK1, VWDE,
WDHD1, WDR12, WDR27, WDR4, WDR45, WDR5, WDR55, WDR59, WDR62, WDR72, WDR74, WDR77, WDR90, WIPI2, WNT6, WRAP53, WRNIP1, WSB1, WWP2, XPNPEP1, XPO5, XPO6, XPOT, XRCC2, XRCC3,
YARS1, YBX1, YBX2, YDJC, YEATS2, YIF1B, YJEFN3, YJU2B, YKT6, YRDC, ZAR1L, ZBTB17, ZBTB48, ZC3H12B, ZC3H15, ZC3H18, ZC3H8, ZDHHC23, ZDHHC8, ZFAND2A, ZFAND2B, ZFPL1, ZFYVE27, ZGPAT, ZIC1,
ZMIZ2, ZMYND19, ZNF121, ZNF202, ZNF205, ZNF22, ZNF251, ZNF274, ZNF276, ZNF335, ZNF354B, ZNF367, ZNF471, ZNF486, ZNF506, ZNF511, ZNF513, ZNF598, ZNF639, ZNF653, ZNF667, ZNF679, ZNF692, ZNF711, ZNF722,
ZNF735, ZNF768, ZNF787, ZNF830, ZNF879, ZNF880, ZPR1, ZRANB2, ZWILCH, ZWINT, ZXDC

Gene list: PMC8630779-NIHMS1757901-supplement-7.xlsx-Terms With Genes Up Tot SV-Symbol
Study: PMC8630779
